# congenital hereditary endothelial dystrophy of cornea

Organism: Rattus norvegicus
Source: Rat Genome Database disease ontology annotations
Evidence codes: ISO sequence orthology; ISS sequence or structural similarity

A corneal endothelial dystrophy that has material basis in homozygous or compound heterozygous mutation in the SLC4A11 gene, which encodes a sodium borate cotransporter, on chromosome 20p13 and is characterized by thickening and opacification of the cornea, altered morphology of the endothelium, and secretion of an abnormal collagenous layer at the Descemet membrane.

Genes annotated directly (1):
- Slc4a11 (solute carrier family 4 member 11): ISO from CTD; ISO from OMIM; ISO from ClinVar PMID:16767101; 1 more

Identifier: DOID:0060649
Synonyms: CHED; CHED2; congenital hereditary endothelial dystrophy of the cornea; corneal dystrophy, congenital hereditary endothelial; corneal endothelial dystrophy 2; corneal endothelial dystrophy 2, autosomal recessive
Parent terms: is a autosomal recessive disease; is a corneal endothelial dystrophy; is a physical disorder
